Organism: Homo sapiens
Source: Probes & Drugs

Targets (19):
- PSMA1 (proteasome 20S subunit alpha 1): biochemical pActivity 8.03
- PSMA2 (proteasome 20S subunit alpha 2): biochemical pActivity 8.03
- PSMA3 (proteasome 20S subunit alpha 3): biochemical pActivity 8.03
- PSMA4 (proteasome 20S subunit alpha 4): biochemical pActivity 8.03
- PSMA5 (proteasome 20S subunit alpha 5): biochemical pActivity 8.03
- PSMA6 (proteasome 20S subunit alpha 6): biochemical pActivity 8.03
- PSMA7 (proteasome 20S subunit alpha 7): biochemical pActivity 8.03
- PSMA8 (proteasome 20S subunit alpha 8): biochemical pActivity 8.03
- PSMB1 (proteasome 20S subunit beta 1): biochemical pActivity 8.03
- PSMB10 (proteasome 20S subunit beta 10): biochemical pActivity 8.03
- PSMB11 (proteasome subunit beta 11): biochemical pActivity 8.03
- PSMB2 (proteasome 20S subunit beta 2): biochemical pActivity 8.03
- PSMB3 (proteasome 20S subunit beta 3): biochemical pActivity 8.03
- PSMB4 (proteasome 20S subunit beta 4): biochemical pActivity 8.03
- PSMB5 (proteasome 20S subunit beta 5): biochemical pActivity 8.03
- PSMB6 (proteasome 20S subunit beta 6): biochemical pActivity 8.03
- PSMB7 (proteasome 20S subunit beta 7): biochemical pActivity 8.03
- PSMB8 (proteasome 20S subunit beta 8): biochemical pActivity 8.03
- PSMB9 (proteasome 20S subunit beta 9): biochemical pActivity 8.03

Compound: PD169446
